Organism: Homo sapiens
Source: miEAA, miRPathDB GO Biological process mature

microRNAs (7):
hsa-miR-199a-3p, hsa-miR-133a-3p, hsa-miR-133b, hsa-miR-34a-5p, hsa-miR-326, hsa-miR-625-3p, hsa-miR-184

microRNA set: negative regulation of release of cytochrome c from mitochondria
